spondylometaphyseal dysplasia corner fracture type
Danio rerio, Alliance of Genome Resources disease annotations

A spondylometaphyseal dysplasia characterized by flake-like, triangular, or curvilinear ossification centers at the edges of irregular metaphyses that simulate fractures that has material basis in heterozygous mutation in FN1 on chromosome 2q35.

Identifier: DOID:0112297
Synonyms: SMDCF; spondylometaphyseal dysplasia, Sutcliffe type
Parent terms: is a autosomal dominant disease; is a spondylometaphyseal dysplasia; is a Tibial Fractures; is a Growth Disorders
Evidence codes: IEA electronic annotation

Associated genes (2):
- fn1a (fibronectin 1a): implicated via orthology, IEA based on FN1 (Hsa)
- fn1b (fibronectin 1b): implicated via orthology, IEA based on FN1 (Hsa)
